GO term: acyl-CoA oxidase activity
Species: Candidozyma auris
Database: Gene Ontology annotations
Description: Catalysis of the reaction: a 2,3-saturated acyl-CoA + O2 = a (2E)-enoyl-CoA + H2O2.
Identifier: GO:0003997
Parent terms: is a oxidoreductase activity, acting on the CH-CH group of donors, oxygen as acceptor
Aspect: molecular function
Evidence codes: IEA electronic annotation

Genes annotated directly: enables, IEA (6):
B9J08_001740 B9J08_001741 CJI97_003701 CJI97_002402 B9J08_003628 CJI97_002401
